tRNA methyltransferase complex
Saccharomyces cerevisiae S288C, Gene Ontology annotations

A multimeric protein complex involved in the methylation of specific nucleotides in tRNA.

Identifier: GO:0043527
Parent terms: is a methyltransferase complex
Child terms with annotated genes: tRNA (m1A) methyltransferase complex (2); tRNA (m2G10) methyltransferase complex (2); tRNA (m7G46) methyltransferase complex (2)
Aspect: cellular component
Evidence codes: IBA biological aspect of ancestor; IEA electronic annotation; IPI physical interaction

Genes annotated directly (6):
- TRM8 (tRNA (guanine46-N7)-methyltransferase): part of, IPI PMID:18184583; IBA
- BUD23 (18S rRNA (guanine1575-N7)-methyltransferase): part of, IPI PMID:25489090
- TRM112 (RNA methylation protein TRM112): part of, IPI PMID:20400505; IPI PMID:25489090
- TRM9 (tRNA (carboxymethyluridine(34)-5-O)-methyltransferase): part of, IPI PMID:20400505
- TRM11 (tRNA (guanine-N2-)-methyltransferase): part of, IEA
- TRM82 (Trm82p): part of, IPI PMID:18184583; IBA

Further genes annotated to more specific terms (2):
GCD10, GCD14
